leukodystrophy, hypomyelinating, 11
Homo sapiens, GenCC gene-disease validity submissions

Identifier: MONDO:0014666

Genes (1):
- POLR1C (RNA polymerase I and III subunit C): strong (autosomal recessive, Ambry Genetics); strong (autosomal recessive, Labcorp Genetics (formerly Invitae)) PMID:251486 PMID:251496; strong (autosomal recessive, PanelApp Australia) PMID:21131976 PMID:26151409; strong (autosomal recessive, G2P) PMID:21131976 PMID:26151409
